# protein localization to astral microtubule

Organism: Bos taurus
Source: Gene Ontology annotations
Aspect: biological process
Evidence codes: ISS sequence or structural similarity

A process in which a protein is transported to, or maintained in, a location within an astral microtubule.

Genes annotated directly (1):
- MAPRE1 (microtubule associated protein RP/EB family member 1): involved in, ISS

Identifier: GO:1902888
Synonyms: protein localisation in astral microtubule; protein localisation to astral microtubule; protein localization in astral microtubule
Parent terms: is a protein localization to spindle microtubule; is a protein localization to cytoplasmic microtubule
